Relations of Homo sapiens TOPORS in MSigDB transcription factor motif sets, through Pathway Commons

TOPORS has its expression controlled by ARNT; ELF2; MAX; MYC; NRF1; SP1; SREBF1.